Organism: Homo sapiens
Source: Enrichr library PFOCR Pathways 2023
Set type: genes read from a pathway figure of a published paper
Resource: https://pfocr.wikipathways.org/

Genes (9):
RAF1, CP, CRKL, PTEN, SRC, JUN, PDK1, ILK, JAK1

Gene set: PMC3916571 F7
Study: PMC3916571
